Phenotype: dorsal fine hair
Species: Drosophila melanogaster
Database: FlyBase phenotype annotations (phenotypic class, or the anatomical structure affected)
Description: Thin and long dorsal hair of the dorsal region of the larval cuticle. There are 7 rows of hairs per segment. These rows are posterior to the rows of dorsal thick hairs.
Identifier: FBbt:00004982
Synonyms: quaternary dorsal hair
Parent terms: is a larval dorsal hair

Genes whose perturbation gives this phenotype (7):
- hh (hedgehog): hh<ts2> (ectopic) PMID:10837029
- puc (puckered): puc<E69> PMID:10322111
- ovo (ovo): ovo<svb-108> (temperature conditional) PMID:20512118
- Apc2 (Adenomatous polyposis coli 2): Apc2<ΔS> (heat sensitive) PMID:10491393
- lin (lines): lin<2> PMID:8620835
- wg (wingless): wg<l-12> PMID:8620835
- ck (crinkled): ck<KT9> PMID:22219350
